# hsa-miR-877-3p

Organism: Homo sapiens
Source: DIANA-TarBase v9

Targets supported by CLASH (37):
AKAP12, ANP32E, APPL1, ARFIP1, ARID1A, BASP1, EIF1AD, ERO1B, FAM216A, FKBP4, GAPDH, H1-4, HNRNPH1, HNRNPL, HSP90AB1, HUWE1, IGF2BP1, IGHMBP2, LIMA1, LY6E, MPI, MT-ND6, PABIR2, PDHA1, PIP4K2C,
RLF, RPL13A, SET, SPAG5, SRSF4, SYNCRIP, TRIM25, TTL, TUBA1B, URGCP, VPS53, YARS1

Targets supported by PAR-CLIP (15):
AMMECR1 BTG2 CCNI EPHX1 IER3IP1 ILF2 JAK2 PIGW SMOX TNRC6A TRIL TTN VAT1 VGLL4 XRN1

Targets supported by qCLASH (5):
RPL36A, H4C8, SSH1, PPP1R12A, ERF
